Organism: Arabidopsis thaliana
Source: UniBind robust binding sites (part 1 of 2)
Method: ChIP-seq peaks with a well-placed motif match, within 1000 bases of a transcription start site

Genes with a site, most supported first (4220):
AT1G01100, IQD18, AT1G01260, LEA14, BPS1, AT1G01830, AT1G01840, NAC004, AT1G02350, AT1G02660, AT1G02670, NET3A, AT1G03610, SOM, AT1G04433, AT1G05835, AT1G05870, bZIP52, LSH6, HAI2, AXS2, ACHT4, PUB18, AT1G04823, AT1G10850,
AT1G11960, AT1G11970, ACR8, AT1G12845, AT1G05037, ELF5A-1, AT1G05133, AT1G05197, TPL, AT1G17830, AT1G05373, AT1G05377, EPR1, BEE1, PARVUS, AT1G19310, AT1G19460, SMT2, ERD10, AT1G20460, AT1G21590, AT1G21835, UGT85A2, FRO3, AT1G23710,
AT1G25275, AT1G05963, TEM1, AT1G06053, DYL1, LCR31, GRX480, NUDX25, AT1G30440, ACBP6, AT1G06533, NAC014, GTL1, AT1G35510, ACC1, AT1G49730, AT1G49740, AT1G50450, AT1G53180, AT1G58410, PUB19, AT1G64385, MGL, AT1G65830, AT1G67050,
AT1G67590, AT1G67785, AT1G67792, ATTPS6, IDD14, AT1G08993, AT1G68620, AT1G68670, RTFL15, MGP3, AT1G69000, BIM2, AFP1, RPK1, AT1G09063, AT1G69570, AT1G09293, EXO70D1, AT1G73120, AT1G73130, AT1G73480, MPK15, MIR159a, AT1G09417, AT1G74450,
GASA6, AT1G09537, AT1G75170, AT1G09557, CKX5, AT1G75530, AT1G76878, AT1G78230, BEH4, AT1G80280, AT1G80290, RHA2B, AT2G04015, IDD4, AT2G04185, SPP, AT2G05920, AT2G10940, AGP9, AT2G06615, AT2G16340, AT2G16365, PIP2;8, AT2G18090, HB24,
PHYB, AT2G18969, AT2G19180, AT2G19660, AT2G20515, FLA6, AT2G21520, XLG1, AT2G07975, AT2G07985, AT2G24625, AT2G25460, AT2G26690, AT2G26692, AT2G08305, NET4B, CYS2, AT2G31981, AT2G08535, RLP22, AT2G34186, AT2G34190, AT2G34930, VSR5, AT2G08775,
AT2G35880, AT2G08935, LTP2, AT2G09015, AT2G09020, AT2G09050, ABCB6, AT2G39950, AT2G09140, AT2G40270, EXPA8, AT2G40640, AT2G09215, EEL, AT2G41760, AT2G09355, AT2G09360, AT2G42365, AT2G09405, PAR1, AT2G42955, AT2G09445, AT2G09450, AT2G44770, GAE4,
AT2G09620, AT2G09625, AT2G09635, AT2G45610, AT2G09655, AT2G45685, PIP1B, GBF3, PRR9, AT2G09915, TMAC2, RAD23C, MEE31, STE1, AT3G03170, ACP1, AT3G01665, AT3G01675, RCI2B, AT3G06070, AT3G06125, ACLB-1, AT3G66652, AT3G01885, AT3G06770,
PUB9, AT3G08030, AT3G08636, AT3G08640, PP2CA, AT3G02425, AT3G11490, AT3G12590, NUDT16, AT3G02605, BRG3, AT3G13310, AT3G14067, AT3G02895, AT3G14890, AT3G15115, AT3G15200, AT3G03035, AT3G03045, AT3G15770, AT3G03345, AT3G16850, AT3G17580, JAZ3, MPK9,
AT3G03615, BGLU44, PUB29, PMT5, PUT5, AT3G19560, BUB3.1, PUM5, EIN3, AT3G22070, IAA2, IAA7, DVL21, HGL1, AT3G23910, BAM1, AT3G23930, ALDH2C4, AT3G04745, AT3G25715, AT3G25716, EDF3, CYP71B23, AT3G27210, AT3G27590,
KLCR2, AFP3, AT3G06615, NIT1, TET3, AT3G07295, AT3G45850, RDUF1, TCP14, WNK3, AT3G08135, AT3G50800, AT3G51950, MDAR1, AT3G53380, AT3G53390, AT3G53980, AT3G54190, AT3G54200, AT3G54510, AT3G55240, P5CS2, SCE1, AT3G09095, BZIP61,
AT3G09415, AT3G09425, AT3G09435, AT3G09685, AGP20, AT3G61680, AT3G61826, AT3G61829, AT3G61960, PIL2, AT3G62640, AT3G62650, GID1B, AT4G00810, LIF2, AT4G01245, AT4G01400, AT4G01410, AT4G03010, GRH1, AT4G03200, FBS3, AT4G09035, AT4G09890, HSD5,
AT4G12690, AT4G13540, AT4G14548, ABCG42, AT4G16500, AT4G16510, AT4G17420, AT4G17670, EDR2, AT4G19390, MIR168a, AT4G06890, AT4G19430, AAH, sks4, TPPG, AT4G22730, BTI1, AT4G23840, AT4G24760, TPD1, AT4G25260, SAP10, AT4G25390, FIB2,
SHV3, BBX28, AT4G07805, AT4G28240, ABCB23, IAA11, PSB28, YUC8, DER1, LCR61, AT4G30180, AT4G30410, AT4G30490, AT4G30500, AT4G08665, AT4G32480, ABF3, CIB1, AT4G34540, AT4G34760, AT4G34800, PIRL4, AT4G35720, AT4G35850, AT4G36370,
BEE2, AT4G36770, BEH2, LBD39, NPY5, AT4G09705, RD19, PLS, AT4G39404, TPPH, AT5G00785, AT5G01760, SIS, FHL, AT5G02240, AT5G02530, AT5G02580, AT5G03140, AT5G04090, PYL5, AT5G05965, AT5G01275, DGK1, AT5G10740, AT5G10745,
AT5G11970, AT5G12043, AT5G13100, PAO1, SIG4, AT5G13770, EXO70C2, NAC084, AT5G14690, AT5G02335, AT5G15220, AT5G16200, AT5G18310, AT5G18650, AT5G02985, AT5G03005, AT5G03325, AT5G03335, AT5G23280, TUB8, ESE3, DGR2, AT5G04685, MIR166e, AT5G41908,
AT5G42700, AT5G43020, ATAUX2-11, AT5G06935, AT5G06945, AT5G06985, AT5G06995, AT5G47420, BBX8, AT5G48540, AT5G07295, AT5G49100, OLEO3, ATTPPA, AT5G52430, HCF106, BETA-OHASE 2, AT5G52580, AT5G07995, AT5G53540, BBX29, MAPKKK15, AT5G08745, AT5G08755, AT5G08775,
P1R1, FOLK, PMR5, PSY1, AT5G58660, AT5G59480, AT5G08975, AT5G09020, AT5G09040, AT5G61997, AT5G09055, AT5G09060, AT5G09085, HA11, AT5G09170, SNRK2.5, AGP1, AT5G64430, ACR1, AT5G66080, AT5G66090, HIPP27, AT5G66310, MAN7, AT5G66580,
ETC1, TBL25, AT1G01490, PIP1C, AT1G01630, SPPL4, ATAF1, AT1G04043, ARK2, SPL8, FLA9, AT1G03982, AT1G03990, SHY2, ERS2, KAB1, MAPKKK18, AT1G04407, GSK1, AT1G04453, TPS7, PDS1, AT1G07135, SMO2-1, AT1G07500,
ftsh10, ECA4, GATA11, CPNIFS, ENODL18, H2AXA, AT1G08890, NIMIN-3, AT1G09421, PIF3, BCAT-2, AT1G10090, AT1G10140, AT1G11440, AT1G12510, AFB3, MIR8166, RTFL17, RAV1, AT1G13360, AFP2, AT1G14270, PKS2, AT1G05073, GAI,
AT1G15120, ABCG35, AT1G16850, JAZ5, AT1G18290, AT1G18460, TRM3, PSP, AT1G18740, ICS2, AT1G18990, AT1G19110, AT1G05473, JAZ1, AT1G05493, AT1G05497, DHAR1, GAMMA CA1, iqd32, AT1G05527, AT1G20070, EXPA11, AT1G20870, AT1G20875, AT1G20890,
AT1G21050, AT1G21400, AT1G22060, MBD8, AT1G22320, AT1G22600, MYB3, LGT9, AT1G05863, AT1G24600, ZFP7, AT1G25230, PFT1, AT1G25550, AT1G26773, KDR, AT1G06057, GH3.17, AT1G28260, AT1G28265, AT1G28580, ERD2, SAUR63, AT1G29500, AT1G29980,
AT1G30690, AT1G06373, BRX, AT1G06527, MYC2, AT1G32650, AT1G06627, AT1G06633, AT1G32920, AT1G33170, AT1G33590, AT1G35430, ALDH3H1, AT1G48330, AT1G48510, AT1G49225, AT1G49500, AT1G07573, AT1G51130, AT1G07843, NAC019, SPA4, AT1G53560, PME1, ALDH7B4,
AT1G54110, AT1G54120, AT1G55340, NAC1, AT1G56220, ZIP4, ARPC3, AT1G08573, CuAO1, AT1G62870, AT1G08583, AT1G62950, DAA1, AT1G64120, AT1G64130, ENODL8, BDG1, CDI, AT1G65010, cICDH, TMK1, CML23, AT1G66940, LINC1, AT1G67480,
AT1G67880, AT1G67900, CRF10, AT1G09007, PDCB4, ZFHD1, AT1G69800, AT1G70200, AT1G09177, AT1G70420, PIN3, AT1G71080, AT1G71090, AT1G71520, ERO1, AT1G09307, JAZ6, GER1, AT1G72620, AT1G72820, AT1G73390, NUDT21, AT1G73885, SS2, AT1G74840,
AT1G09543, AT1G75190, UBC16, AT1G75460, AT1G75810, AT1G76600, SKP2B, AT1G77280, AT1G77290, AT1G77480, TAPX, AT1G77500, AT1G09773, AT1G78040, AT1G78250, AT1G78265, AT1G09803, GRF2, MSL6, TBL42, EMB1135, CYP79C1, OCT5, GAPCP-1, AT1G80130,
AT1G80530, AT1G80630, AT1G80640, PDE345, AT2G01810, AT2G05786, AT2G05790, AT2G05075, AGL44, AT2G06085, AT2G14247, GH3.1, AT2G15830, AT2G06635, AT2G07025, MPK7, HBI1, AT2G18310, AT2G18320, AT2G18876, HA1, AT2G19460, MUR3, PIA1, AT2G20635,
AT2G20670, AT2G20830, AT2G20835, AT2G21210, AT2G22080, PLAT2, AT2G22180, AT2G22426, AT2G22790, AT2G22807, GRF1, GH3.3, AT2G24280, AT2G24550, AR781, EIL1, AT2G08210, AT2G27830, AXS1, GSTU5, AT2G29452, AT2G29654, UGT71D1, SIP4, AT2G30362,
AT2G30780, AT2G31005, AT2G31010, UGT74D1, AT2G32970, AT2G33180, RD20, GALS1, EMB3113, CIPK13, AT2G34655, PHB, AT2G08715, RPA, EDA12, ABS2, ABI5, EXP3, FHY1, PHT4;2, AT2G38510, MTP11, RPL23AA, AT2G09070, AT2G09075,
AT2G39860, AT2G39865, AT2G40008, KT2, MYBC1, AT2G09225, CAM2, AT2G09260, AT2G09265, AT2G41640, AT2G41870, BZIP34, AT2G42388, AT2G42485, AT2G09380, MAX2, RLP29, PDF1, AT2G42900, AT2G42910, AT2G43320, INT1, AT2G43340, IQD14, ARL,
PEN2, AT2G09535, AT2G44660, DAD1, AT2G09585, AT2G09590, AT2G44920, SAUR36, AT2G45820, DTA2, ABIL1, AT2G46308, CRF5, SPA1, AT2G46360, AT2G09730, ROPGAP3, PTI1-4, SPL1, AT2G47630, AT2G47780, AT2G48020, CYP38, AT3G01516, SRG3,
MCC1, HSFA1E, AT3G03150, AT3G03160, AT3G03210, AT3G03620, AT3G03790, EDA30, SAUR29, AT3G03826, SAUR28, SAUR27, AT3G03870, GAPC1, IAA16, AT3G04855, CYSD1, INVH, AT3G05830, RCI2A, AT3G05910, TSC10A, TBL10, AT3G06085, AT3G06150,
AT3G06160, LCR43, AT3G07470, AT3G07480, AT3G08890, AT3G09690, AT3G10330, SCPL49, AT3G10415, SPD1, AT3G10720, AT3G10974, AT3G10980, AT3G11420, DGD1, FAD2, BUG22, AT3G12320, TRFL9, AT3G12710, AT3G12835, WIP3, PRA8, MIR823, AT3G02805,
AT3G02815, HCF243, IAA19, AT3G15548, AT3G15550, AT3G15570, AT3G15578, AT3G03225, DELTA-TIP, TOC120, SWEET16, AT3G03375, TPR2, AT3G03455, AT3G17800, PYD1, AT3G18060, AT3G03705, ACT2, PREP1, PARC6, AT3G19274, AT3G19390, ZF2, AT3G19690,
AT3G20300, AT3G20640, AT3G20760, AT3G20820, NF-YA9, DMP2, SGP2, AT3G22270, AT3G04595, GAE6, AT3G23880, BLI, HSP60, GATA1, AT3G24518, AT3G26440, AT3G05045, AT3G26750, AFB2, TSO2, AT3G27355, AT3G27680, LHCB2.3, GATL10, P1R3,
AT3G05945, AT3G30165, AT3G46450, AT3G47010, AT3G47020, ASN1, AT3G47341, PYE, NPC6, CXE12, NAC062, AT3G49540, KICP-02, HR1, AT3G08125, AT3G08130, BEH1, AT3G50910, AT3G51230, F3H, AT3G51370, AT3G51400, AT3G51670, AT3G52060, AT3G52070,
AT3G08230, AT3G52105, SEX4, AT3G52285, IQD3, AT3G52710, AT3G08280, ACA1, AT3G54000, AT3G54400, AT3G08390, AT3G08395, AT3G54440, AT3G08405, AT3G54500, PDIL1-3, AT3G55570, AT3G56050, CAM3, AT3G58060, AT3G59340, AT3G59350, ARGOS, AT3G59940, MTHFR1,
DL1E, AT3G60200, AT3G09365, AT3G60966, AT3G61260, AT3G61270, LHCA2, AT3G61790, AT3G61800, AT3G62120, LCD, AT3G09845, AT3G62620, AT3G62630, AT3G62695, TTA2, AT3G63510, AT4G01335, AT4G04065, AT4G02540, PETC, SRF3, AT4G04625, TPC1, RbcX1,
AT4G05070, AT4G05071, PSBQ-2, MYB6, NIP5;1, MEE53, MPK5, AT4G11800, AT4G13790, AHL20, APS3, AT4G06280, OASA1, FdC1, AT4G14900, AT4G15545, AT4G06335, AT4G16140, AT4G16490, AT4G16983, RLM3, G3Pp4, AT4G17560, MRH1, BIN2,
AT4G18810, AT4G18815, AT4G18820, BEH3, AT4G19110, AT4G19130, AT4G19140, AT4G06885, AT4G19420, IRT1, AT4G21570, AT4G21740, ACR7, AT4G07105, AT4G07110, ARF9, AT4G07235, AT4G07240, AT4G25280, AT4G07375, AT4G25410, AT4G07385, CBF2, ACYB-2, AT4G25580,
DTX35, BETA-OHASE 1, PEP, CRF4, AT4G28290, AT4G28703, GrxC5, OZF2, AT4G29270, LCR23, AT4G08205, AT4G29700, AT4G29780, AT4G30780, AT4G08355, AT4G30790, AT4G31070, AT4G31075, AT4G31080, AT4G31360, CESA1, AT4G32870, EDA9, CAD5, ALDH3I1,
AT4G08965, AT4G34320, AT4G34790, STY17, PLDDELTA, AT4G36010, AT4G09295, AT4G09305, SPT, AT4G09485, AT4G09495, BRU6, KAI2, AT4G37480, HKL3, ROPGEF1, AT4G09755, AT4G38820, AT4G38825, CRK26, AT4G38840, SAUR15, AT4G38860, SHL1, APL3,
AT4G39360, BRI1, AT4G09865, MIPS1, AT4G39930, AKN2, AT5G01070, AIRP2, AT5G01790, AT5G01800, AT5G01850, AT5G00875, AT5G02760, FBA4, HSFA3, HD2C, AT5G04060, CYP84A4, SIR, CEV1, AT5G05180, CPD, AT5G06040, FLA17, AT5G06930,
AT5G06970, AT5G06980, AT5G07080, EMS1, AT5G08075, SYP132, AT5G01475, TCP11, AT5G08350, AT5G08570, PELPK2, MES5, EMF1, AGP15, AT5G01925, G6PD2, AT5G13240, AT5G13760, AT5G14350, SAG101, AT5G15040, AT5G15265, EDL1, LNG1, bZIP3,
AT5G16210, AAE5, AT5G16375, AT5G02835, AT5G02855, SAUR19, AT5G02865, AT5G18030, SAUR22, SAUR23, AT5G18470, NSH3, AT5G02955, AT5G02965, AT5G03015, AT5G19100, AILP1, TSC10B, AT5G20190, AT5G20700, AT5G21100, AT5G21105, RHF2A, NAC089, AT5G23350,
AT5G03785, AT5G03945, AT5G25240, AT5G03955, AT5G25290, AGL93, PNC2, AT5G27920, AT5G04595, AT5G04605, AT5G04785, AT5G28620, MIR396b, AT5G05455, AT5G05585, AT5G38510, AT5G38520, AT5G39240, AT5G40340, AT5G42950, AT5G43830, AT5G06785, KAT1, FLS2, bHLH071,
HAT2, PME5, PAT1, AT5G48200, HINT3, AT5G49170, AT5G50000, CBF4, AT5G07915, AT5G07925, AT5G07935, AT5G52980, AT5G52990, AT5G08095, HB52, AT5G08215, PDC2, AT5G54970, AT5G08445, AT5G56220, AT5G08645, GNC, AT5G57410, SNX2a, AT5G58450,
DDB2, cPT4, TRP1, MIR172e, RTFL5, RHL41, GT18, BAG7, AT5G62400, AOX2, AT5G64220, AT5G65015, ANNAT2, GCL1, AT5G65290, AT5G65300, AT5G65305, AGP7, AT5G65470, AT5G65920, AT5G65990, STR18, ARO2, AT5G66330, AT5G66335,
AT5G66340, AT5G66590, DAR3, AT5G66780, SNRK2.3, AT5G67200, AT5G67350, LHY, CIPK9, AT1G01170, AT1G01180, AT1G04013, AT1G01240, AT1G01305, AT1G01310, AT1G01320, AT1G01335, UGT72B3, AT1G01440, AT1G01448, AT1G01540, AT1G04033, AT1G04037, BSK4, ADF11,
AT1G01800, AT1G01990, GAE2, AT1G02030, AT1G02067, VAD1, AT1G02180, AT1G02190, CER1, AT1G02210, AT1G04103, MAN1, AT1G02320, HFR1, GA2OX6, AT1G02490, CLPP5, AT1G02813, AT1G02816, TPK1, AT1G02990, AT1G03030, AT1G03040, AT1G03050, SPI,
PSAD-2, AT1G03220, ATDUF1, DBE1, AT1G03590, PSB27, AT1G03730, AT1G04000, AT1G04150, AXR3, AT1G04253, CRY2, CKL13, TPR4, AT1G04540, AT1G04570, HCAR, AT1G04770, AT1G04778, AT1G04297, AT1G05136, ZIP5, AT1G05340, AT1G05350, KMS2,
AT1G05410, UGT75B2, UGT75B1, AT1G04397, AT1G04403, UGT74E2, AT1G06002, AT1G06070, GLX2-4, AT1G06148, ORA59, ARA-2, AT1G06590, AT1G06610, AT1G06620, GAUT6, AT1G07128, STN1, MAPKKK13, AT1G07175, AT1G07210, AT1G07520, AT1G04593, TRFL2, AT1G04597,
APK1A, AT1G07580, DSI-1VOC, AT1G07660, AT1G07750, AT1G07760, AT1G07860, AT1G07870, AT1G07885, APX1, NF-YC10, AT1G07985, LIG1, AT1G08180, VPS41, FATB, AT1G04657, AT1G08610, PKDM7D, PRA1.E, AT1G04677, ESL1, ERD6, AT1G08940, PGSIP5,
AT1G09060, SRC2, AT1G09176, SARA1A, CRT1b, GolS3, AT1G04697, AT1G09390, AT1G09520, AT1G09750, XBCP3, SUT4, AT1G04753, AT1G10040, AT1G10050, GSTU18, AT1G10410, PRS3, AT1G10740, SEX1, MLO4, AT1G11010, AT1G11020, AT1G11090, AT1G11210,
AT1G11220, MLO2, AT1G11540, XTH8, AT1G11550, AT1G11560, AT1G04873, SS3, AT1G11820, AT1G04913, AT1G11880, SEC22, AT1G12150, AT1G12160, AT1G12310, AT1G04943, AT1G04947, AT1G12460, PEPKR1, PP2-A12, RBL6, AT1G12760, RSH2, AT1G12990, CYP71B2,
CYP71B7, AT1G05003, AT1G05007, AT1G13640, WRKY4, VIK, AT1G14010, AT1G14020, SBH2, AT1G05067, UTR3, IQD28, MIOX1, AT1G14580, AT1G05107, AT1G14600, PAP3, HMGA, AT1G14960, AT1G14990, scpl50, AT1G05137, AT1G15002, AT1G15010, AT1G15060,
LPP2, AT1G15175, AT1G15180, MBD10, GLYI4, AT1G05163, AT1G15405, AT1G15410, AT1G15420, AT1G15430, AT1G15640, AT1G05207, LHCB6, AT1G15825, AT1G15830, AT1G05213, AT1G16100, WAKL6, WAKL2, WAKL4, WAKL5, RAD23A, AT1G16290, GAPCP-2, AT1G05237,
AT1G16650, AT1G05257, UP6, AT1G16740, CYP72C1, AT1G17080, UBP15, CAT8, ILP1, FUG1, AT1G17230, UBC34, AT1G17285, AT1G17345, AT1G17350, HAB2, AT1G17620, AT1G17850, AT1G17860, AT1G05383, HIK, AT1G18390, IBS1, MIF3, AT1G05447,
WRKY61, AT1G18900, AT1G18910, AT1G18940, AT1G19000, AT1G19140, Lhca6, ARF19, AT1G19330, AT1G19340, RRA3, AT1G19400, AT1G19430, KCS4, AT1G19490, AT1G19650, AT1G19660, AT1G05507, BEL10, AT1G19840, AT1G19860, AT1G19960, TUB5, AT1G20015, AT1G20100,
AT1G20110, AT1G20250, VAB3, AT1G20310, AT1G20490, OPCL1, AT1G20515, CAT1, HMGB3, AT1G20770, SAUL1, AT1G05617, AT1G21080, IGMT3, MIR5999, AT1G05633, IGMT4, AT1G05653, AT1G21326, GLTP2, AT1G21580, AT1G21680, AT1G21730, AT1G05727, AT1G22180,
AT1G22440, AT1G05747, ATL15, A/N-InvD, AT1G22660, RABG3B, GI, AT1G22882, HIPP22, MDP40, AT1G23390, AT1G23440, CSLA03, ARF1, RSZ21, AT1G05843, AT1G05847, AT1G23995, AT1G24000, TNO1, AT1G24530, ASB1, TLP10, CLE43, AT1G26190,
SOFL1, AT1G26270, AT1G06013, AT1G26730, AT1G26790, AT1G26795, AT1G26920, AT1G26921, AT1G26970, AT1G27050, AT1G27100, AT1G27330, GUT2, APT1, STZ, ATCSA-1, AT1G27930, DPL1, AT1G28135, ERF11, AT1G28375, AT1G28660, ARAB-1, AT1G28680, CIPK18,
COR314-TM2, COR413IM1, AT1G29430, AT1G29435, AT1G29450, AT1G06263, AT1G06267, AT1G06273, AT1G06277, AT1G06283, AT1G29460, AT1G29465, SAUR68, AT1G30050, PDH-E1 BETA, AT1G30130, PSAK, NF-YA7, AT1G30550, G3Pp3, AT1G30630, AT1G30640, AT1G30720, DIS2, KUP10,
AT1G31130, LBD4, KUF1, MIR404, AT1G31410, FEI1, TRM9, AT1G31620, ROPGEF14, AT1G31760, AT1G31920, XLG3, AT1G06473, AT1G06483, PRK, AT1G32127, XTH30, AT1G32172, ATS1, RCD1, FdC2, AtLEA4-1, AT1G32690, AT1G06607, AT1G32710,
AT1G32740, GBSS1, AT1G32930, ADR1, AT1G33600, AT1G06677, AT1G33610, AT1G34040, EPF2, AT1G34630, AT1G35350, AT1G06937, AT1G36622, NIA2, ILL6, NPQ4, AT1G45170, AT1G45180, AT1G46554, RAP2.1, AT1G07323, AT1G07347, AT1G47310, AT1G47380, AT1G47530,
AT1G47970, GA2OX4, CIPK17, DGAT3, AT1G48953, AT1G48960, AT1G49032, CXE5, AT1G50020, CYP705A25, AT1G50575, AT1G50580, AT1G50630, UCN, AT1G07733, AT1G07737, AT1G51400, AT1G51402, Y14, IAR3, AT1G51790, AT1G51860, LYK3, AT1G07773, AT1G07787,
AT1G52245, PDIL1-5, RABG3d, AT1G52315, AT1G07803, AT1G52325, AT1G52330, AT1G52342, AT1G52343, AT1G52347, AT1G52540, AT1G52615, AT1G52618, LysoPL2, AT1G07873, AT1G53210, PPC1, AT1G53450, AT1G53460, MSL4, MUM4, AT1G53620, AT1G53690, RPT1A, AT1G53770,
GLIP5, MVP1, EXO70D2, AT1G54500, AT1G07977, AT1G54670, AT1G54680, AT1G54740, FRUCT5, PLDEPSILON, PRA7, AT1G55210, AT1G55265, AGP21, AT1G55335, EDA11, AT1G55535, LAS, PSAG, AT1G55673, AT1G55675, AT1G55690, AT1G55760, AT1G55805, UKL3,
AT1G55917, SERAT2;1, HAC4, AT1G56000, AT1G08087, AT1G56145, AT1G56165, NF-YC2, AT1G56180, AT1G56190, SAR1B, CRT1a, AT1G56500, RGXT3, AT1G56660, AT1G56670, AT1G08143, AT1G56720, AT1G57600, Cand1, CAT2, AT1G58110, MSL3, EMB1674, AT1G58235,
SAB, ZW9, AT1G08213, AT1G08217, AT1G08237, ZCF37, BPEp, AT1G59910, AT1G60010, AT1G08307, AT1G60130, ECHID, ATB2, AT1G60720, FED A, IRT3, AT1G60970, AT1G61100, AT1G61360, SD1-29, AT1G61400, AT1G61730, MIR776, AT1G61840, AT1G61910,
WRKY6, AT1G62310, AT1G62370, AT1G62422, AT1G62420, LRX2, AT1G62660, AT1G62760, AT1G63010, AT1G63240, AT1G08613, AT1G63420, GPX8, CYP86A7, AT1G63720, AT1G63950, AT1G64010, AT1G64020, AT1G64050, MAKR2, AT1G08653, AT1G64140, AT1G64150, CHX16, AT1G64405,
AT1G64455, AT1G64460, RTFL22, AT1G64618, AT1G64620, G-TMT, ECI1, AT1G65690, AT1G65845, CMPG1, MIR163, LIG6, AT1G66890, ZFP6, AT1G08897, LBD40, AT1G67238, AT1G08923, AT1G67310, AT1G67360, AT1G67365, REV3, LOX6, AT1G67910, AT1G67920,
FKF1, AT1G68140, BBX27, AT1G08983, AT1G68400, KCS6, TKPR2, AT1G08997, AT1G68580, CLE12, AT1G09033, AT1G09037, AT1G69130, AT1G09047, WRKY57, CM3, ELF5A-3, EXPA1, MYB105, AT1G69760, NRT1.7, AT1G69890, AT1G69910, AT1G70209, CYCD1;1,
AT1G09147, TBL27, AT1G70280, CRK2, AT1G70590, AT1G70600, ABCB26, MIR777, AT1G70650, GH9B1, AT1G09197, AT1G70790, MLP34, AT1G70860, AT1G70900, AT1G70949, AT1G70950, MIR858a, AT1G71015, AT1G09217, AT1G71020, GDPD4, CK1, AT1G71910, AT1G71980,
dNK, TFIIIA, AT1G72100, AT1G72130, AT1G72460, AT1G09313, AT1G72600, AT1G09327, AT1G09337, AT1G72760, HAB1, AT1G72880, BGAL17, PYL3, PEPR1, AT1G73210, KTI1, AT1G73340, SUS6, AT1G73380, AT1G73740, AT1G73760, AT1G73770, CLE13, AT1G73970,
TRM4, HSP101, AT1G74320, AT1G09493, CPK30, AT1G74770, AT1G74780, AT1G74790, AT1G74800, AT1G74929, ORA47, TIFY10B, ARC3, LPAT4, AT1G75060, AT1G75070, AT1G75180, ERDL6, AT1G75230, AT1G75295, AT1G75360, BBD1, AT1G75490, AT1G75580, AT1G09573,
GH9B7, AT1G75730, AT1G09577, CLV1, AT1G75960, sks5, AT1G76170, ERD14, AT1G76240, AT1G76380, PUB43, AT1G76460, AT1G76465, AT1G09633, AT1G76590, CML38, AT1G76660, GT2, AT1G09697, ACR3, AT1G77060, AT1G77145, AT1G77260, AT1G77270, AT1G77330,
BGAL16, AT1G77420, AT1G09733, NAC032, AT1G77525, AT1G77640, AT1G77660, AT1G77670, SULTR1;2, AT1G78070, UNE2, AT1G78140, AT1G78150, AT1G09793, UGT85A4, AT1G78280, AT1G09807, AT1G78310, GSTU19, AT1G78420, SPS1, LZF1, GGH2, AT1G78760, APC6,
AT1G78790, AT1G78850, AT1G78895, VHA-A, LUP1, AT1G79090, AT1G79100, AT1G79103, ECT8, NUA, AT1G79290, AT1G79300, MC7, MC4, RGLG4, ALDH5F1, ALIS5, AT1G79520, AT1G79529, SYP52, AT1G79630, AT1G09897, RAD23B, AT1G79660, AT1G09907,
WRI4, NADP-ME4, DTA4, BAC2, AT1G79910, AT1G80040, AT1G80133, DGR1, AT1G80245, AT1G80250, MOT2, AT1G80315, ATXRCC1, AT1G80430, NHO1, TPR1, AT1G80580, WRKY40, AT1G80870, PAP1, IAA32, RPI2, AT2G01300, At17.1, PIN4,
AT2G01422, AT2G01480, MLP329, AT2G04005, RGA1, AT2G01580, CRR3, EMB975, AT2G04125, AT2G01900, ATMAP65-6, AT2G01913, TOM3, PP2-B10, AT2G02370, AT2G02570, CYP71B9, AT2G02600, AT2G02610, AT2G04255, AT2G04335, AT2G03020, AT2G03240, AT2G04505, NRP1,
MIR398a, PAP9, AT2G03550, AT2G03700, AT2G04680, ZAP1, AT2G05160, AT2G04885, RIPK, XTH4, AT2G14878, AT2G14900, FUT4, UGT73B5, UGT73B4, AT2G15580, AT2G15950, AT2G15960, COR413-PM1, AT2G16380, AT2G06705, AT2G16594, AT2G16595, TOC132, MYB7,
MEE15, AT2G17060, CPK6, RHA3A, AT2G06945, AT2G06955, TRM26, AT2G07005, HMGB4, cPT1, AT2G17600, AT2G17787, VND1, AT2G18070, AT2G18193, AT2G18210, PPa2, AT2G18240, AT2G18360, AT2G18370, GUT15, AT2G18670, TPS11, AT2G18735, AT2G18740,
AT2G18860, AT2G18940, HPT1, AT2G18980, TET2, ACO1, AT2G19650, RIN13, SUR1, MAN2, ULT2, ERF53, MCM10, SYTA, AT2G21045, AT2G21120, TIM, AT2G21200, AT2G21300, SAE2, APL4, RD2, AT2G07445, GRP7, AT2G21670

Transcription factor: PIF4 (phytochrome interacting factor 4)
